Relations of Homo sapiens RGP1 in curated interaction databases, through Pathway Commons

RGP1 interacts with BET1 (IntAct/BioGRID) [PMID 29568061]; C1orf210 (BioGRID) [PMID 33961781]; CACNG3 (BioGRID) [PMID 33961781]; CCDC102B (IntAct/BioGRID) [PMID 28514442]; EBAG9 (BioGRID) [PMID 34079125]; EMILIN1 (BioGRID) [PMID 33961781]; ETNK2 (BioGRID) [PMID 33961781]; GTSF1 (IntAct/BioGRID) [PMID 28514442, 33961781]; HNF4A (BIND) [PMID 14988562]; NBPF22P (BioGRID) [PMID 25416956]; PLD6 (BioGRID) [PMID 35007762]; RAB7A (BioGRID) [PMID 34432599]; RFPL3 (IntAct/BioGRID) [PMID 32296183]; RIC1 (BioGRID) [PMID 33961781]; RIGI (BioGRID) [PMID 32513696]; SOCS3 (IntAct/BioGRID) [PMID 28514442, 33961781]; SYNGR1 (BioGRID) [PMID 33961781].
RGP1 is in a complex with EIF3B (CORUM) [PMID 9694884].